GO term: chromosome localization
Species: Xenopus tropicalis
Database: Gene Ontology annotations
Description: Any process in which a chromosome is transported to, or maintained in, a specific location.
Identifier: GO:0050000
Synonyms: chromosome localisation; establishment and maintenance of chromosome localization; establishment and maintenance of chromosome position
Parent terms: is a organelle localization
Child terms with annotated genes: telomere localization (5); metaphase chromosome alignment (26); chromosome localization to nuclear envelope involved in homologous chromosome segregation (4); chromosome attachment to the nuclear envelope (3)
Aspect: biological process
Evidence codes: IBA biological aspect of ancestor

Genes annotated directly (2):
- ndel1 (nudE neurodevelopment protein 1 like 1): involved in, IBA
- nde1 (nudE neurodevelopment protein 1): involved in, IBA

Further genes annotated to more specific terms (31):
- ska1 (spindle and kinetochore associated complex subunit 1)
- ska3 (spindle and kinetochore associated complex subunit 3)
- aurkb (aurora kinase B)
- ankrd53 (ankyrin repeat domain 53)
- cenpf (centromere protein F)
- nup98 (nucleoporin 98)
- cenpe (centromere protein E)
- incenp (inner centromere protein)
- cul3 (cullin 3)
- seh1l (SEH1 like nucleoporin)
- ccnb1.2 (cyclin B1 gene 2)
- eml4 (echinoderm microtubule associated protein like 4)
- ndc80 (NDC80 kinetochore complex component)
- TGas113e22.1
- mad1l1 (mitotic arrest deficient 1 like 1)
- cenpc (centromere protein C)
- mapre1 (microtubule associated protein RP/EB family member 1)
- ccnb1 (cyclin B1)
- abraxas2 (abraxas 2, BRISC complex subunit)
- terb2 (telomere repeat binding bouquet formation protein 2)
- kash5 (KASH domain containing 5)
- spice1 (spindle and centriole associated protein 1)
- majin (membrane anchored junction protein)
- abraxas1 (abraxas 1, BRCA1 A complex subunit)
- terb1 (telomere repeat binding bouquet formation protein 1)
- tex14 (testis expressed 14, intercellular bridge forming factor)
- spdl1 (spindle apparatus coiled-coil protein 1)
- champ1 (chromosome alignment maintaining phosphoprotein 1)
- knl1 (kinetochore scaffold 1)
- rad50 (RAD50 homolog, double strand break repair protein)
- znf207 (zinc finger protein 207)
